Organism: Sus scrofa
Source: Gene Ontology annotations
Aspect: biological process
Evidence codes: IEA electronic annotation

Genes annotated directly (1):
- BNIP3 (BCL2 interacting protein 3): involved in, IEA

Further genes annotated to more specific terms (4):
BAX, PIP5KL1, PRELID1, RNF122

GO term: negative regulation of membrane potential
Any process that stops, prevents, or reduces the frequency, rate or extent of establishment or extent of a membrane potential, the electric potential existing across any membrane arising from charges in the membrane itself and from the charges present in the media on either side of the membrane.
Identifier: GO:0045837
Synonyms: down regulation of membrane potential; down-regulation of membrane potential; downregulation of membrane potential; reduction of membrane potential
Parent terms: is a regulation of membrane potential
Child terms with annotated genes: negative regulation of mitochondrial membrane potential (4)
